Organism: Homo sapiens
Source: Enrichr library PFOCR Pathways 2023
Set type: genes read from a pathway figure of a published paper
Resource: https://pfocr.wikipathways.org/

Genes (10):
- PTEN (phosphatase and tensin homolog)
- MTOR (mechanistic target of rapamycin kinase)
- ATG13 (autophagy related 13)
- IRS1 (insulin receptor substrate 1)
- IGF1 (insulin like growth factor 1)
- BDNF (brain derived neurotrophic factor)
- TSC1 (TSC complex subunit 1)
- ULK1 (unc-51 like autophagy activating kinase 1)
- NGF (nerve growth factor)
- TSC2 (TSC complex subunit 2)

Gene set: PMC6121884 F1
Study: PMC6121884
